Organism: Homo sapiens
Source: Gene Ontology annotations
Aspect: biological process
Evidence codes: IBA biological aspect of ancestor; IDA direct assay; IGI genetic interaction; IMP mutant phenotype; ISS sequence or structural similarity

Genes annotated directly (4):
- SLC3A2 (solute carrier family 3 member 2): involved in, IGI with SLC7A8 PMID:10391915; IGI with SLC7A5 (occurs in retinal pigment epithelial cell) PMID:17197568; ISS; IBA
- SLC7A4 (solute carrier family 7 member 4): involved in, IDA PMID:41904136
- SLC7A5 (solute carrier family 7 member 5): involved in, IMP (occurs in retinal pigment epithelial cell) PMID:17197568; IDA (has target start location external side of plasma membrane; has target end location cytoplasmic side of plasma membrane) PMID:19075510; IMP (occurs in T cell) PMID:24038088; IMP (occurs in trophoblast cell; occurs in placenta) PMID:26050671; 1 more
- SLC7A8 (solute carrier family 7 member 8): involved in, IGI with SLC3A2 PMID:10391915; IDA (has target start location external side of plasma membrane; has target end location cytoplasmic side of plasma membrane) PMID:19075510; IMP (occurs in trophoblast cell; part of placenta) PMID:26050671; IDA (has target start location external side of plasma membrane; has target end location cytoplasmic side of plasma membrane) PMID:26305885

GO term: L-leucine import across plasma membrane
The directed movement of L-leucine from outside of a cell, across the plasma membrane and into the cytosol.
Identifier: GO:1903801
Synonyms: L-leucine import into cell; leucine uptake
Parent terms: is a L-leucine transport; is a amino acid import across plasma membrane; is a L-alpha-amino acid transmembrane transport
